Pathway: hyperargininemia pathway
Species: Rattus norvegicus
Database: Rat Genome Database Pathway Ontology annotations
Description: A rare autosomal condition resulting from alterations in the urea cycle pathway and due to defects in the arginase enzyme.
Identifier: PW:0002290
Synonyms: deficiency of canavanase pathway; hyperargininemia disease pathway
Parent terms: is a inborn error of urea cycle pathway
Evidence codes: ISO sequence orthology

Genes annotated directly: ISO from SMPDB (13):
Asl Cps1 Gpt Gls2 Arg1 Slc1a5 Slc25a12 Otc Glud1 Ass1 Slc1a4 Slc25a15 Got2
